Curated Gene Ontology annotations of one organism
Evidence codes: ISS sequence or structural similarity

NADH dehydrogenase (ubiquinone) activity (molecular function, GO:0008137)
- MT-ND2 (NADH-ubiquinone oxidoreductase chain 2): enables, ISS

mitochondrial inner membrane (cellular component, GO:0005743)
- MT-ND2: located in, ISS

Organism: Pteropus rodricensis
